# hsa-miR-425-5p

Organism: Homo sapiens
Source: DIANA-TarBase v9

Targets supported by CLASH (6):
- ATP5MK (ATP synthase membrane subunit k)
- CRKL (CRK like proto-oncogene, adaptor protein)
- TXN2 (thioredoxin 2)
- RPS28 (ribosomal protein S28)
- INPP5E (inositol polyphosphate-5-phosphatase E)
- ZBTB21 (zinc finger and BTB domain containing 21)

Targets supported by CLASH, HITS-CLIP (1):
ZNF148

Targets supported by CLASH, qCLASH (1):
RNF125

Targets supported by Chimeric fragments (1):
KBTBD6

Targets supported by Chimeric fragments, HITS-CLIP (1):
- FAM171B (family with sequence similarity 171 member B)

Targets supported by Chimeric fragments, HITS-CLIP, PAR-CLIP, qCLASH (1):
- PPP2CB (protein phosphatase 2 catalytic subunit beta)

Targets supported by HITS-CLIP (620):
ABAT, ABCA1, ABI1, ABI3BP, ACBD5, ACSL1, ACTR3, ACVR2A, ADAMTS9, ADGRE5, ADH5, AFAP1, AFF4, AGFG2, AGPAT2, AKAP9, ALCAM, AMPH, ANKFY1, ANKHD1, ANKHD1-EIF4EBP3, ANKRD10, ANKRD44, ANO6, ANXA2,
AP2B1, APPBP2, ARFGEF3, ARHGAP11A-SCG5, ARHGAP32, ARHGAP42, ARID5B, ARMCX3, ARPC1A, ASH1L, ASPH, ASXL3, ATF7IP, ATM, ATP10D, ATP11A, ATP5MC3, ATP6V0A1, ATP6V0A4, ATP6V1A, ATP6V1F, ATP7A, ATXN7, BBX, BCKDHB,
BCL6, BICD2, BLTP1, BLTP3B, BMAL1, BORA, BRAP, BTAF1, BTBD9, BTG3, BZW1, C17orf58, C3orf52, C3orf70, CAB39, CADM2, CADM3, CAMLG, CAMTA1, CAND1, CAP2, CAPRIN1, CAPS2, CASK, CCP110,
CCPG1, CCSER2, CCT2, CCT5, CCT6A, CD40, CDC27, CDC40, CDC42BPB, CDH11, CDH12, CDK8, CDKN2C, CDON, CELSR2, CEMIP2, CENPT, CEP128, CEP95, CHP1, CHST10, CLCN4, CLVS2, CNKSR2, CNNM4,
CNOT6, CNOT6L, CNOT8, CNPPD1, CNR1, COL11A1, COL4A1, COQ5, CPLX2, CRACR2A, CRAMP1, CRELD1, CREM, CSDE1, CSNK1G3, CSTB, CSTF1, CSTF3, CUL4B, CYYR1, DAAM1, DAD1, DCAF6, DCTN4, DDHD1,
DDX5, DDX56, DDX6, DEK, DENND2B, DENND6A, DHX40, DICER1, DIP2A, DIS3, DLD, DLG4, DLL4, DNAJC10, DNAJC15, DNAJC6, DOCK1, DOP1A, DPAGT1, DPP10, DPYSL2, DUSP28, DUT, EAF1, EDIL3,
EFHD2, EFNB2, EHF, EIF2S1, EIF3J, EIF3L, ELK3, EML4, EML6, ENSG00000125695, ENSG00000255508, ENSG00000255872, ENSG00000260371, ENSG00000260914, ENSG00000285130, ENSG00000286001, ENSG00000288550, ENY2, EPC1, EPG5, EPHA5, EPN2, ERCC6L2, ERP44, ERV3-1,
EXOSC3, EYA3, FAT4, FBN1, FBXW4, FHIP2A, FKBP15, FKBP4, FLVCR1, FMR1, FNBP1, FREM2, FRYL, FST, FUT9, GABRB2, GAD1, GALNT10, GALNT3, GALNT5, GATAD2B, GCN1, GDAP2, GEMIN4, GFM1,
GFM2, GFOD1, GFRA2, GHITM, GIT1, GMFB, GNAZ, GNG12, GNS, GOLGA4, GOLGA5, GOLT1B, GPR137B, GPSM2, GRB10, GREM1, GRIA3, GRIA4, GRIN2A, GRM1, GTF2A1, GTF3C1, GUCY1A1, HAT1, HDAC4,
HEATR1, HECTD1, HECTD4, HELZ, HERC2, HIC2, HIF1A, HIPK3, HK1, HLF, HMCN1, HNRNPC, HNRNPD, HNRNPUL2, HOXC10, HSPA13, HSPD1, HSPE1-MOB4, HYAL2, HYLS1, ICMT, IFT52, IGF1R, ILF3, INA,
INPP4A, INSR, INTS13, IPO5, IRF2BPL, IRS1, ISY1, ISY1-RAB43, ITM2B, ITPR1, ITPR3, JAG1, JAK2, JARID2, JKAMP, JOSD1, KATNBL1, KBTBD12, KCNQ2, KIAA0513, KIAA1217, KIF21B, KIF5A, KIN, KLF3,
KLHL31, KMT2A, KMT5B, KPNA3, KPNA5, L2HGDH, LAMA5, LARP4B, LARS2, LDLRAD3, LETMD1, LGALSL, LONRF2, LOXL2, LPP, LRBA, LRIG1, LUM, MAML1, MAN1A2, MAP1B, MAP2, MAP9, MAPK10, MATR3,
MBD1, MBOAT2, MBTPS2, MCFD2, MCTP1, MDN1, ME2, MEGF9, METAP2, MFSD8, MGAT4A, MGAT5, MIDEAS, MMS22L, MN1, MOB4, MON2, MORC3, MPHOSPH9, MPPED1, MPZL3, MRPL57, MSH3, MSH4, MT-ND6,
MTF2, MTMR12, MTURN, MYBL1, MYO5A, NAMPT, NBEA, NCOA2, NDST3, NDUFAF3, NEDD4, NEGR1, NFIL3, NGDN, NLK, NMT2, NOAZFP, NOL11, NPNT, NPTXR, NR2E1, NRAS, NRBP2, NREP, NRP2,
NUDCD3, NUDT4B, NUFIP2, NUMA1, NXPH1, OCRL, OGDH, OGT, ORMDL1, OSBPL11, OSBPL3, PAFAH1B1, PALS1, PANX1, PAPSS1, PAXIP1, PBRM1, PCDHB12, PCF11, PCMT1, PCNX1, PCNX2, PCSK2, PDCD10, PDE4D,
PDK3, PDPR, PDS5A, PDS5B, PEAK1, PGR, PHRF1, PHYHIPL, PI15, PIGT, PIK3R1, PIP4K2B, PITPNC1, PLCB1, PLCL1, PLXNA1, POC1B, POGZ, POLA1, POLR1B, PPM1E, PPM1F, PPM1K, PPP1CC, PPP2R2A,
PPP4R2, PRDM1, PRKAR2A, PRKCE, PRMT2, PRR14L, PRTG, PSMD10, PTAR1, PTCH1, PTEN, PTGES3, PTOV1, PTPN3, PTPRD, PTPRG, PTPRN2, PTPRO, PTPRZ1, PUM1, PURB, PYGO1, QKI, QTMAN, RAB10,
RAB30, RAB31, RAB3C, RAB3GAP2, RAB3IP, RABGAP1L, RANGAP1, RASA1, RBAK, RBBP6, RBM24, RBM33, RBM41, RC3H2, RCHY1, REEP1, REV3L, RFT1, RGL2, RHNO1, RHOBTB3, RIC8A, RIF1, RIMKLB, RIMS1,
RIMS2, RIMS4, RMND5A, RMP64, RNF11, RNF139, RNF141, RNF19A, RNF25, RNGTT, RORB, RPL36A, RPRD1A, RRAGD, RRS1, RTCB, SALL2, SBNO1, SCAMP1, SCAP, SCD5, SCG5, SCYL2, SEC11A, SEC22B,
SEC61A1, SECISBP2L, SEL1L, SENP1, SEPTIN3, SERPINH1, SETD2, SETX, SFMBT2, SH3PXD2A, SIL1, SIRT1, SKIL, SKP2, SLC16A1, SLC17A7, SLC1A3, SLC30A1, SLC31A1, SLC36A1, SLC4A7, SLC5A3, SLC6A1, SLC6A15, SLC6A17,
SLC7A14, SLITRK4, SLITRK6, SLMAP, SMARCAD1, SMC3, SMG1, SMNDC1, SMYD4, SNX27, SOBP, SOCS4, SOX6, SPAG9, SPATA13, SPATS2L, SPCS2, SPIN1, SPIRE1, SPPL2A, SSR3, SSR4, ST3GAL5, ST8SIA3, STAT1,
STAT3, STC1, STK25, STT3B, SUGP2, SUSD6, SYT1, TAGLN, TANC1, TANC2, TBC1D22B, TBK1, TCERG1, TCP1, TDP1, TET2, TFAP4, TGIF2-RAB5IF, THOC2, THRA, THRB, TIMM17B, TIMP3, TJP1, TLE4,
TLK1, TM4SF1, TM7SF3, TM9SF1, TMEM109, TMEM135, TMEM170B, TMEM248, TMEM271, TMEM35A, TMEM64, TMX4, TNFSF12-TNFSF13, TNFSF13, TP53BP1, TRA2A, TRAK2, TRAPPC3, TRO, TSPAN7, TTC3, TUG1, UBA3, UBA6, UBE2E1,
UBE2G1, UBE2N, UBE3C, UBE3D, UBQLN2, UBR2, UBR5, UGCG, UGDH, UNC5D, UQCC1, USP31, USP33, VAT1L, VIRMA, VPS13A, VPS13B, VPS13C, VPS4A, WDR47, WRN, WRNIP1, WWOX, XK, XPO5,
YAF2, YLPM1, YPEL5, YWHAB, ZBTB5, ZBTB7B, ZCCHC2, ZDHHC15, ZDHHC17, ZMYM1, ZNF248, ZNF280B, ZNF318, ZNF385D, ZNF507, ZNF608, ZNF611, ZNF740, ZNF793, ZNRF2

Targets supported by HITS-CLIP, Luciferase Reporter Assay (3):
FSCN1, SIAH2, YBX3

Targets supported by HITS-CLIP, PAR-CLIP (145):
ABCA2, ABHD17B, ADAM9, AKIRIN1, ALG8, AP3M1, ARF1, ARF3, ARHGAP21, ARHGAP35, ARHGAP5, ARHGEF12, ATP2A2, ATXN2L, BAZ2B, BCOR, BEX4, BLTP2, BTBD7, BTRC, CANX, CBX6, CCNG1, CDH1, CDK13,
CDK17, CFAP20, CFL2, CHD8, CLOCK, CLTC, CMIP, CPEB2, CRYBG3, CSNK1G1, CYB561, DARS1, DDB1, DDOST, DLC1, DMAC2L, DPYD, DST, DYRK1A, EDRF1, EEF1B2, ENSG00000254692, ENSG00000284292, EXT2, FAM120A,
FASTKD5, FAT1, FEM1C, FN1, FOXJ3, FOXN3, G2E3, GAPDH, GLS, GREB1L, HAPSTR1, HDLBP, HIPK1, HNRNPAB, IPO7, IVNS1ABP, KBTBD2, KDM5A, KMT2C, LCLAT1, LDHA, MBNL1, MED14, MET, MGA,
MINDY2, MSL2, MTMR1, MTUS1, NEK9, NFIC, NUAK1, NUP153, PAK2, PAN3, PCDH7, PCGF3, PCM1, PDE7B, PDHB, PDPK1, PHC3, PLEKHA1, POLH, POLR3A, PPP3R1, PPP6C, PRDX6, PRPF19, PSME1,
PTP4A2, PTPN14, QARS1, R3HDM1, RAB5IF, RCOR1, RFX7, RIPK2, RLF, RNF26, RTF2, SEC24B, SEPTIN2, SEPTIN7, SERP1, SERPINE1, SFT2D1, SLC3A2, SOX4, SPG11, SRPK1, SRSF11, SUZ12, SYNCRIP, TAOK1,
TASOR2, TBCEL, TGFBR1, THNSL1, TIMM10, TM9SF3, TMEM65, TNRC6B, TPP1, U2SURP, WARS1, WDFY3, XPOT, YWHAG, YWHAQ, ZCCHC3, ZFAT, ZNF24, ZNF367, ZNF484

Targets supported by HITS-CLIP, PAR-CLIP, qCLASH (9):
- DDX20 (DEAD-box helicase 20)
- DNAJB14 (DnaJ heat shock protein family (Hsp40) member B14)
- GLG1 (golgi glycoprotein 1)
- HIPK2 (homeodomain interacting protein kinase 2)
- KPNA6 (karyopherin subunit alpha 6)
- SLC38A2 (solute carrier family 38 member 2)
- STC2 (stanniocalcin 2)
- TNPO3 (transportin 3)
- VEZF1 (vascular endothelial zinc finger 1)

Targets supported by HITS-CLIP, qCLASH (5):
- EEF1G (eukaryotic translation elongation factor 1 gamma)
- POLR3B (RNA polymerase III subunit B)
- PRKAG2 (protein kinase AMP-activated non-catalytic subunit gamma 2)
- SDHA (succinate dehydrogenase complex flavoprotein subunit A)
- SLC35F5 (solute carrier family 35 member F5)

Targets supported by Luciferase Reporter Assay (4):
EDN1 TNC TACC3 CCND1

Targets supported by PAR-CLIP (724):
MCM7, PHF3, MEN1, RORA, FAM114A2, DCBLD2, PCGF5, MAPK6, ENTPD4, TUBA1A, INTS6, TNRC6A, MARCHF5, CAP1, ACVR2B, NDUFB10, DHX15, HNRNPL, MAN2B2, CDC25B, XBP1, COX6C, CHD2, GABPB2, RNF145,
AP2M1, SCAND3, ARCN1, SPTBN1, TFRC, PPP1R15B, DRG1, SRRM1, PSMC5, DIP2B, ATP6V0A2, CDK16, MKI67, POLR3D, SHCBP1, ARRDC3, SEPSECS, PPP4R3A, SYT6, DPH2, GOT2, MYC, KLC2, ZNF527, TMTC2,
CCDC134, PATJ, USP34, CARHSP1, PSAP, AASDHPPT, TMEM11, C1QBP, PBK, YKT6, PFAS, EXOSC6, UGT8, REEP2, NAP1L2, KMT2B, PCGF1, C2orf68, SPRED2, LGI3, BRD10, TUBA1C, PABPC1, ASPM, HELLS,
ZNF451, ZER1, SC5D, ILF2, VAMP3, WASF2, CALR, DHX37, DOCK4, KLHL18, BCAP31, ARMC9, CCNB1, H2AZ1, P4HB, ATP1B1, H3C1, SRRM2, PHLPP2, RALGPS2, TRMT5, XRCC5, LRRC59, CBX5, CNOT1,
TRAPPC9, ZNF557, CHFR, PFKP, STON2, SNRNP200, BCL2, TNPO1, SLC16A3, GAN, DNAJC30, BRK1, KCNH2, ADRA2C, SPINDOC, MAP2K3, TET3, CCAR2, PTDSS1, TNKS, ATR, TCF12, CUX1, PSMB3, RCOR3,
VTI1A, CSF3, DDX23, WNK2, CXCL6, CHMP7, LRR1, ZNF12, GSE1, EBNA1BP2, CDC25A, SEMA3A, AGO2, ACTN1, PITX1, NDUFA3, AK3, ILDR2, AR, INTS1, SUCO, C11orf24, OSBPL5, PUM2, HOXA3,
AP1G1, MTMR9, MSANTD7, RABGAP1, HSPA9, SNW1, LEO1, TRIM44, ADD2, RYBP, CSNK2A1, UBE4A, ANKRD54, DIPK2A, PANK3, CMTR1, PTPN11, ZNF33A, DDX19A, CDK2, ZBTB43, TIGAR, GPATCH11, PLCB3, GPI,
ANKRD12, PYGL, C21orf91, CAPN1, AOC2, POLDIP2, RAB11B, SERBP1, MLLT6, VPS54, TOR1AIP1, CELF1, PLCD3, SPTY2D1, PHGDH, WDR6, MTHFR, BRMS1, RMC1, COPS3, FRAS1, NKTR, EIF4A1, SAT1, TOR3A,
RPS6KA4, GNA12, KHSRP, RPL8, WDR20, TULP4, EXO1, USP10, SLC38A12, SRGAP3, PSMB5, RPL13, SLC39A9, RNF111, STT3A, TENT4A, TOB2, UBA1, DBN1, HUWE1, SRP72, AMFR, PTPRF, N4BP2, STOML2,
DHCR24, LLGL2, SRCAP, AREL1, KLHL13, SKI, EIF3B, SHISAL1, PHLDB2, RBBP8, GOLGB1, PLD3, RNASEH1, SON, CMTR2, MFAP3, PRLHR, IKZF2, TMEM41A, ZBTB1, GRWD1, KCMF1, UBE2V2, RPL27, LAPTM4A,
RPRD2, TEX2, ZSCAN29, PISD, TJP2, DNAJA4, SLX4, ATOSA, SNRNP70, ITGB4, SLC52A2, EEF2, COX5A, ZDHHC5, ZNF346, MRPS22, PRSS23, SDE2, ZNF267, PRRC2C, ATXN1L, VPS4B, SLC71A1, DCAF10, TRIM25,
FCHSD2, SHC1, TRAPPC1, BRIX1, BCCIP, NONO, UBE2R2, GNAS, AEBP2, FRRS1, LMNB1, NDUFS1, DNMBP, SLC20A1, NUP58, ZRANB2, NFE2L2, FZD7, CPSF2, TRPS1, TOR1AIP2, PXDC1, LRRC58, DCAF5, TBC1D2B,
FRS2, ST3GAL1, ESRP1, RARG, CABLES2, XPR1, RPS24, TPR, DPP8, ERLEC1, ARHGEF7, VPS72, UBN2, MAGOH, RGP1, RRM2, ELOVL1, FRY, GTF2F1, THRAP3, CD4, ATG14, KDELR2, MGST1, PNN,
TBC1D14, FNDC3B, PRMT6, NCAPD2, RTN4, LAMP2, KIF3B, ELOA, SGSH, LTBP4, ASXL1, ANKRD11, TMEM18, LIN28B, SEPHS1, ZFP36L1, HNRNPH1, PROSER3, ST3GAL2, SLC6A6, ATP1A3, FAM131A, TP53INP1, RHOF, CLPTM1,
DYNLL2, GAK, GORAB, LMAN1, FUT2, SETD7, LMTK2, UBN1, MARS1, ATP13A3, ATP5F1A, RPL14, DPY19L4, MARVELD2, MACROH2A1, LCORL, HYCC2, SETD1B, JADE2, ARFGAP1, CELF2, ARMCX5-GPRASP2, TMEM245, YOD1, TMEM101,
TRAM1, DNAJA3, ERO1A, TFCP2, ATF4, MRPS23, CSF1, MICAL3, HRC, NARS1, CLUH, SOX13, DUSP2, CDK5R1, BAZ2A, GPC1, TSC1, RUVBL2, RBPJ, SPIN4, IKZF4, SORBS3, RNF38, GATAD2A, COPS9,
H2AC21, FRMD6, ARMH3, HMGXB4, TAF15, VARS1, BMPR2, YWHAZ, ATF7, RNF31, LDAF1, CALCOCO2, ELF1, BATF, DENND4B, MAP1S, MAN1A1, KSR1, CTNNA1, AP1M2, PKM, CWC15, NACC1, UBE2O, COA5,
RPS11, WDR41, USP6NL, PSD3, MTFR2, VPS26C, DNMT3B, SRRT, FKBP10, ODC1, UCK2, H2AC8, AP2A2, POLD1, PRPF38A, RPL4, PTPN1, DDRGK1, SNU13, ZCCHC14, IP6K1, CELSR3, BMP2K, ADM, ERF,
PRRC2A, MYO18A, UQCRQ, DOLK, BRD2, LEMD3, PRRC2B, LTAP1, MATK, YTHDF2, ENSG00000285304, GTPBP1, SAMD1, ARF6, NR3C1, AHDC1, PAICS, RANBP6, NEDD4L, STK40, PFKL, PKP3, HNRNPH3, GALNT1, TPRA1,
SENP3, CCT3, ACAD8, COLGALT1, TALDO1, SLC39A10, BICDL1, FBXO33, PLEC, RHOB, SNTB2, ZNF106, PNPLA2, MIDN, CBL, NQO1, DDX42, SLC25A42, ZNF281, VAPA, STX1A, MED6, LIN7C, CYTH3, PRMT5,
DAZAP1, CLSPN, PURA, E2F7, NPC1, FMNL1, GFUS, PRP4K, NUP205, RPS12, UBTF, C2CD3, SIPA1, MACROD2, IQGAP2, WDR45B, WDR26, APP, H1-2, MAP2K7, MIF, TERF2IP, AGRN, FURIN, KLHL21,
TAF5L, TNRC6C, DLG5, STRIP1, SBF1, TRAK1, BRPF1, SLC41A1, RAB11FIP2, RNF213, ACLY, CCNI, FLII, NOB1, AQR, EIF4G1, DYNLL1, LETM1, MED13L, KANK1, PLAU, AVL9, JPT1, IKBIP, ZFYVE26,
EIF2S3, BMPR1A, NOP10, SUPT6H, CTSB, EXOC8, DCAKD, DUSP6, ENSG00000241489, DDX1, ZBTB34, ZNF609, TRIM65, ATP5PB, SMAP2, ATP5F1B, UVRAG, FAM234B, MRPL19, PALM2AKAP2, KLHL14, YES1, STX3, FAM133B, DVL1,
GEMIN5, ECT2, RAD23B, TNFRSF1A, OAZ2, EIF2AK4, PHF21A, SPRY4, TMED2, NCOR2, CYFIP1, HDAC6, FASN, RANBP2, STMN1, SLC2A13, MAP3K5, KIF2C, SESN3, CDK3, HDGF, CTDSP1, RBM39, ACAT2, SPEN,
ZNF512, MAP3K20, BCAM, NOTCH2, UBE2A, NOTCH1, CSNK2A2, CAMSAP2, ADAR, SOCS7, CNST, NCOA3, ARL2BP, SYMPK, MAD2L1, NPM1, TCF20, TCF3, BAIAP2L1, POMT1, PTBP1, MLEC, RTL8C, RIPK4, TRIM71,
BCL9L, PDIK1L, SOCS6, NFIX, RBBP4, KAT6A, TIMP2, UBE2K, MED1, MYO1C, HNRNPF, PVR, NAPG, GTF3C2, UBR3, FOXK1, DNMT1, HES1, ACACA, MYO10, TNRC18, DNAH5, DYNC1H1, NFE2L1, KHDC4,
BRD1, GGA3, ARRDC2, RPS14, THOC5, UBE2H, CIAO2A, TOMM40, SRSF1, FLNA, RNF216, GPS2, SLC44A1, ELF4, APPL1, DCAF7, CHD4, TICAM1, RAP1GAP2, TMEM165, DOT1L, THBS1, GABARAP, SMIM13, TRMT1,
ZNF770, G6PD, AUP1, PIK3C3, SRSF10, DGKD, SMARCD2, TATDN2, ADSS2, PA2G4, USP21, FLNC, NFIB, RABGGTB, WDR82, CNIH4, MBD2, ZBTB40, TMEM9, NET1, HSPA1B, DDX21, CKAP5, SEC24A, ST14,
AHNAK, TMEM168, WDR59, EIF2A, LCOR, PSMD11, G3BP2, GPCPD1, PSMD1, FIP1L1, RPL10, CNEP1R1, POLR2A, CTNND1, CCNT1, CHD6, SERINC5, PABPN1, NR1D2, STK24, MAPK1, RBMS2, CEP85, PTK2B

Targets supported by PAR-CLIP, qCLASH (14):
RBBP7, RSF1, EIF4A3, GSK3B, USP5, LDLR, ANTXR2, IER3, PRPF8, EIF4A2, TPT1, MCMBP, MYRF, MDM2

Targets supported by qCLASH (61):
- APOBEC3F (apolipoprotein B mRNA editing enzyme catalytic subunit 3F)
- ARIH1 (ariadne RBR E3 ubiquitin protein ligase 1)
- ATMIN (ATM interactor)
- ATRAID (all-trans retinoic acid induced differentiation factor)
- BBC3 (BCL2 binding component 3)
- BIRC2 (baculoviral IAP repeat containing 2)
- CASP2 (caspase 2)
- CTC1 (CST telomere replication complex component 1)
- DBNL (drebrin like)
- DDI2 (DDI proteasomal shuttling factor 2)
- ENSG00000258790
- EPHB2 (EPH receptor B2)
- EPHB4 (EPH receptor B4)
- F9 (coagulation factor IX)
- FBXW2 (F-box and WD repeat domain containing 2)
- FOS (Fos proto-oncogene, AP-1 transcription factor subunit)
- FXN (frataxin)
- HIC1 (HIC ZBTB transcriptional repressor 1)
- ID3 (inhibitor of DNA binding 3)
- IGFBP2 (insulin like growth factor binding protein 2)
- IL11 (interleukin 11)
- IPMK (inositol polyphosphate multikinase)
- JMY (junction mediating and regulatory protein, p53 cofactor)
- JUN (Jun proto-oncogene, AP-1 transcription factor subunit)
- LAMC1 (laminin subunit gamma 1)
- LOC112694756 (uncharaterized LOC112694756)
- LSM4 (LSM4 homolog, U6 small nuclear RNA and mRNA degradation associated)
- MED29 (mediator complex subunit 29)
- MMADHC (metabolism of cobalamin associated D)
- MT-ATP6 (mitochondrially encoded ATP synthase 6)
- MT-CO1 (mitochondrially encoded cytochrome c oxidase I)
- MT-ND1 (mitochondrially encoded NADH dehydrogenase 1)
- MTPN (myotrophin)
- PERP (p53 apoptosis effector related to PMP22)
- PFKFB3 (6-phosphofructo-2-kinase/fructose-2,6-biphosphatase 3)
- PPAT (phosphoribosyl pyrophosphate amidotransferase)
- PRDM4 (PR/SET domain 4)
- RPL18A (ribosomal protein L18a)
- RPL31 (ribosomal protein L31)
- RPLP0 (ribosomal protein lateral stalk subunit P0)
- SEC14L6 (SEC14 like lipid binding 6)
- SEMA4C (semaphorin 4C)
- SENP2 (SUMO specific peptidase 2)
- SFT2D2 (SFT2 domain containing 2)
- SH3GLB1 (SH3 domain containing GRB2 like, endophilin B1)
- SLC11A1 (solute carrier family 11 member 1)
- SLC46A1 (solute carrier family 46 member 1)
- SMURF1 (SMAD specific E3 ubiquitin protein ligase 1)
- SNX17 (sorting nexin 17)
- SRPRA (SRP receptor subunit alpha)
- SSH1 (slingshot protein phosphatase 1)
- STARD7 (StAR related lipid transfer domain containing 7)
- TMEM256-PLSCR3 (TMEM256-PLSCR3 readthrough (NMD candidate))
- TMF1 (TATA element modulatory factor 1)
- TNFRSF10B (TNF receptor superfamily member 10b)
- TNFRSF14 (TNF receptor superfamily member 14)
- TNKS2 (tankyrase 2)
- TOMM70 (translocase of outer mitochondrial membrane 70)
- TOP1 (DNA topoisomerase I)
- TYMS (thymidylate synthetase)
- ZNF354B (zinc finger protein 354B)
